# peptide YY receptor activity

Organism: Mus musculus
Source: Gene Ontology annotations
Aspect: molecular function
Evidence codes: IBA biological aspect of ancestor; IDA direct assay; IEA electronic annotation; ISO sequence orthology

Combining with gut peptide YY to initiate a change in cell activity.

Genes annotated directly (6):
- Npy4r (neuropeptide Y receptor Y4): enables, IDA PMID:10698177; IBA; IEA
- Npy2r (neuropeptide Y receptor Y2): enables, IDA PMID:10698177; IDA PMID:8914576; IBA; IEA; 1 more
- Npy5r (neuropeptide Y receptor Y5): enables, IDA PMID:10698177; IDA PMID:9802393; IBA; ISO; 1 more
- Pgr15l (G protein-coupled receptor 15-like): enables, IEA
- Npy1r (neuropeptide Y receptor Y1): enables, IDA PMID:10698177; IBA; IEA
- Npy6r (neuropeptide Y receptor Y6): enables, IDA PMID:10698177; IEA

Identifier: GO:0001601
Parent terms: is a neuropeptide Y receptor activity
